# RPS6KA3

Organism: Homo sapiens
Source: Enrichr library BioPlex 2017
Set type: proteins that physically interact with the named protein or belong to its complex
Resource: http://bioplex.hms.harvard.edu/

Genes (14):
- FGFR2 (fibroblast growth factor receptor 2)
- FYN (FYN proto-oncogene, Src family tyrosine kinase)
- IL17RA (interleukin 17 receptor A)
- IRGC (immunity related GTPase cinema)
- MISP (mitotic spindle positioning)
- NDEL1 (nudE neurodevelopment protein 1 like 1)
- NTAQ1 (N-terminal glutamine amidase 1)
- PPP6R2 (protein phosphatase 6 regulatory subunit 2)
- SPRED2 (sprouty related EVH1 domain containing 2)
- STRADB (STE20 related adaptor beta)
- TMEM139 (transmembrane protein 139)
- TRIM11 (tripartite motif containing 11)
- TRMT9B (tRNA methyltransferase 9B (putative))
- ZMYM5 (zinc finger MYM-type containing 5)
